Organism: Homo sapiens
Source: Harmonizome dataset Phosphosite Textmining Biological Term Annotations
Set type: biological term
Association: protein-biological term associations by occurrence of biological term in abstracts of publications describing phosphosite on protein
Measurement: association by text-mining

Genes (132):
BAIAP2 HCN4 VAV1 G3BP1 CAT ERCC6 ERBB2 CD28 MET SH2B2 TNK2 AKT1 WASL PXN HCK ITK HNF4A RIN1 CSF1R TOM1L1 DLG4 PDCD6IP ZFP36 ESR1 NPHS1
HCN2 SH3BP2 DNM1 BTK MAPK3 TOP1 EVL ABI1 PGAP3 CACNA1C SKAP1 NCF4 MAP2 SORBS3 SH3GL1 SH2D3A BMX ELMO1 AFAP1 LASP1 BCAR1 RAD9A TP73 SRC MAP4K1
FOXO1 ADAM15 HCLS1 GAREM1 SNCA PIK3AP1 PAK1 CBLC PTK2 STAT5B PLSCR1 MAPT CD3E WAS FYN EGFR KHDRBS3 DAB1 FGFR1 PTPRA RASA1 PDGFRA PLXNB1 RAF1 GSK3A
PLCG1 DAG1 SPTAN1 ARAP1 SYN1 PDE4A NCF1 GRB2 PDGFRB CASKIN1 PTK6 JAK2 GPX1 VASP OSTF1 PTK2B CBL IGF1R KCNB1 TP53 TEC LCK MBP CTTN SHC1
MIXL1 PTTG1 CRKL ADAM12 STAT5A BCR TRIO SH3RF1 DGKA PTPN12 DBNL SKAP2 LCP2 EIF2AK3 SH2D2A ASAP1 ABL1 CSK DAPP1 MAPK1 STAMBP EPHB1 SAMSN1 KIDINS220 STAT1
STAT3 IRS1 SH3PXD2A SASH3 CRK EIF2S1 RUFY1

Set: sh3
